Organism: Homo sapiens
Source: Enrichr library Jensen COMPARTMENTS
Set type: proteins located in a subcellular compartment
Resource: http://compartments.jensenlab.org/

Genes (83):
ABRAXAS1, ACACA, ALYREF, APTX, ATM, ATR, ATRIP, BABAM1, BABAM2, BARD1, BAZ1B, BDP1, BOP1, BRAP, BRAT1, BRCA1, BRCA2, BRCC3, BRIP1, CDC27, CHD7, CHEK2, CLSPN, CRB2, CTDP1,
DBF4, ECT2, EDIL3, EEF1E1, EYA1, EYA3, FHL2, H2AC18, H2AC20, H2AX, KARS1, LIG3, MCPH1, MDC1, MEI1, MIR155HG, MRE11, NABP2, PAICS, PALB2, PARP2, PAXIP1, PDLIM7, PIAS4, PNKP,
POLB, POLH, POLL, POLN, PRDM2, PRMT1, RACGAP1, RAD50, RAD9A, RBBP8, REV1, REV3L, RNF168, RNF8, SLX1A, SLX1B, SLX4, SMC5, SPINK2, SUMO2, TENT4A, TOP2B, TOPBP1, TP53, TP53BP1,
UBE2D2, UIMC1, WDR12, XPC, XRCC1, XRCC2, XRCC4, ZBTB17

Gene set: BRCA1-C complex
